PROKR2 (Homo sapiens): relations recorded in curated interaction databases

PROKR2 interacts with ADIPOQ (IntAct/BioGRID) [PMID 32296183]; FNDC9 (IntAct/BioGRID) [PMID 32296183]; GJA8 (IntAct/BioGRID) [PMID 32296183]; IGFBP5 (IntAct/BioGRID) [PMID 32296183]; UBE2J1 (IntAct/BioGRID) [PMID 32296183].